microRNA set: MHC class Ib protein binding
Species: Homo sapiens
Database: miEAA, miRPathDB GO Molecular function mature

microRNAs (1):
hsa-miR-1252-3p
